# PD083001

Organism: Homo sapiens
Source: Probes & Drugs

Targets (4):
- CCNT1 (cyclin T1): biochemical pActivity 6.68
- CDK9 (cyclin dependent kinase 9): biochemical pActivity 6.68
- FLT3 (fms related receptor tyrosine kinase 3): biochemical pActivity 8.13
- PIK3CA (phosphatidylinositol-4,5-bisphosphate 3-kinase catalytic subunit alpha): biochemical pActivity 5.91
